# PD229037

Organism: Homo sapiens
Source: Probes & Drugs

Targets (8):
- KMT2A (lysine methyltransferase 2A): biochemical pActivity 4.4
- TP53 (tumor protein p53): biochemical pActivity 4.65
- MEN1 (menin 1): biochemical pActivity 4.4
- MAPT (microtubule associated protein tau): biochemical pActivity 4.8
- CYP3A4 (cytochrome P450 family 3 subfamily A member 4): biochemical pActivity 4.6
- RAF1 (Raf-1 proto-oncogene, serine/threonine kinase): biochemical pActivity 4.4
- ALDH1A1 (aldehyde dehydrogenase 1 family member A1): biochemical pActivity 4.9
- RORC (RAR related orphan receptor C): biochemical pActivity 4.8
